eukaryotic translation initiation factor 3 complex, eIF3m
Mus musculus, Gene Ontology annotations

An eukaryotic translation initiation factor 3 complex that contains the PCI-domain protein eIF3m.

Identifier: GO:0071541
Synonyms: eIF3m-containing eukaryotic translation initiation factor 3 complex
Parent terms: is a eukaryotic translation initiation factor 3 complex
Aspect: cellular component
Evidence codes: IBA biological aspect of ancestor; IDA direct assay; IEA electronic annotation

Genes annotated directly (8):
- Eif3c (eukaryotic translation initiation factor 3, subunit C): part of, IDA PMID:24003236
- Eif3a (eukaryotic translation initiation factor 3, subunit A): part of, IDA PMID:24003236; IBA
- Eif3h (eukaryotic translation initiation factor 3, subunit H): part of, IDA PMID:24003236
- Eif3m (eukaryotic translation initiation factor 3, subunit M): part of, IDA PMID:24003236; IEA
- Eif3i (eukaryotic translation initiation factor 3, subunit I): part of, IDA PMID:24003236; IBA
- Eif3d (eukaryotic translation initiation factor 3, subunit D): part of, IDA PMID:24003236
- Eif3b (eukaryotic translation initiation factor 3, subunit B): part of, IDA PMID:24003236
- Eif3f (eukaryotic translation initiation factor 3, subunit F): part of, IDA PMID:24003236; IBA
